Organism: Homo sapiens
Source: Probes & Drugs

Targets (8):
- CYP3A4 (cytochrome P450 family 3 subfamily A member 4): biochemical pActivity 4.8
- FTO (FTO alpha-ketoglutarate dependent dioxygenase): biochemical pActivity 5.48
- GRM1 (glutamate metabotropic receptor 1): biochemical pActivity 8.17
- GRM5 (glutamate metabotropic receptor 5): allosteric modulator; biochemical pActivity 7.35; cellular pActivity 7.33
- HDAC6 (histone deacetylase 6): biochemical pActivity 6.17
- NPC1 (NPC intracellular cholesterol transporter 1): biochemical pActivity 4.74
- RAB9A (RAB9A, member RAS oncogene family): biochemical pActivity 4.74
- RORC (RAR related orphan receptor C): biochemical pActivity 4.7

Compound: FENOBAM
